Organism: Homo sapiens
Source: miEAA, miRTarBase mature

microRNAs (6):
hsa-miR-1-3p, hsa-miR-130b-3p, hsa-miR-193b-3p, hsa-miR-19b-3p, hsa-miR-335-5p, hsa-miR-93-5p

microRNA set: PXYLP1
